# Bilateral renal agenesis dominant type

Organism: Homo sapiens
Source: Enrichr library Rare Diseases AutoRIF ARCHS4 Predictions
Set type: genes associated with a disease
Resource: https://amp.pharm.mssm.edu/geneshot/

Genes (200):
GIPC1, SETD7, SMTNL2, ERF, CAV1, CDC42EP1, FHL1, SLN, TNXB, NFE2L1, KLHL38, AHDC1, CORO6, SEMA6C, COL5A2, HOXC10, BCAR1, EMILIN3, TEAD3, MYOT, SYPL2, STK25, PLXNB2, AKAP12, CASQ1,
ENO3, TNS2, LMNA, TNNI2, SH3BP4, RYR1, TSPAN9, ADCY6, CPOX, CRACR2B, H1-0, NR2F2, RHBDF1, PKDCC, SVIL, SOSTDC1, AKT1S1, CDC42BPB, GJD2, GLIS2, RNF152, SGCA, SIX4, MYO1C, PDLIM3,
JAG2, CUEDC1, EHD2, MRC2, YBX3, HDLBP, NXN, TNNC2, SPEG, HOXD4, NPM1P40, TEAD4, SH3PXD2A, AC006509.7, LTBP3, ZNF205, ANKRD26P1, CD47, KANK2, KDELR1, GYS1, ERRFI1, CACNA1S, AC009336.19, PPP1R16A,
MAST2, SELENON, ADGRA2, AGL, GPC1, MYBPC1, LTBP4, CDC50B, OBSCN, AMPD1, ARHGAP29, SERPINH1, FITM1, SCN4B, IFT140, SHC1, RARG, JPH2, ZNF768, PTMS, CRTAP, ATN1, SEPTIN10, WIF1, PDLIM7,
CCDC74A, TRIOBP, FAM3C, CASKIN2, ADAMTSL1, SCRIB, DVL1, FADS3, CYB5B, DAG1, HOXA5, YAP1, PTK7, NHERF2, TGFB2, NFIC, PARVA, MXRA8, SYDE1, MEOX1, MYLK2, ATP2A1, HMG20B, FZD1, PHKA1,
MARVELD1, SUN1, INTS1, DYNC2I2, ZNF688, EPHB4, EREG, CNOT12, FBP2, SORBS3, COL16A1, MPP7, IRS1, SMURF2, PYGM, FAT1, SEZ6, ANKRD23, LZTS2, AMOTL1, TNNT3, TMTC2, CCND1, ARL14EPL, SLC2A4RG,
MYBPC2, WNT16, MYF6, SLC4A2, MAP3K6, HOXD10, LAMB2, PNMA5, PTPRU, PGM1, EDNRA, MEOX2, HOXD9, SLC38A2, SMTN, ARHGAP39, FHL3, ARHGEF17, NFATC4, MYOZ1, TBC1D16, PDP1, NPM3, TEAD1, MYL1,
TPM2, SLC25A29, TMEM52, ADGRA3, FKBP10, PACSIN3, TNNT1, ZNF664, RAD23B, HOXA10, BIRC7, SCN4A, ITPRID2, GON4L, TBX2, DKK2, STAC3, LAMA5, ABL1, HOXD1, KIF1C, RAB12, COL5A1, EGFLAM, CACNG1
